Organism: Homo sapiens
Source: TransmiR v3, literature

Activated microRNAs (1):
- hsa-mir-126: PMID 27780851

Repressed microRNAs (1):
- hsa-mir-221: PMID 27780851

Transcription factor: ATOH8 (atonal bHLH transcription factor 8)
